stomach cancer
Homo sapiens, Alliance of Genome Resources disease annotations

A gastrointestinal system cancer that is located in the stomach.

Identifier: DOID:10534
Synonyms: cancer of stomach; gastric cancer; gastric cancers; stomach cancers
Parent terms: is a gastrointestinal system cancer; is a Stomach Neoplasms
Child terms with annotated genes: diffuse gastric cancer (2); cardia cancer (2); stomach carcinoma (84)
Evidence codes: IAGP association of genotype and phenotype; IDA direct assay; IEA electronic annotation; IEP expression pattern; IGI genetic interaction; IMP mutant phenotype

Associated genes (189):
- CALR: marker, IEP PMID:19050968; IEP PMID:31725767
- TP53: implicated, IAGP PMID:27323394; IAGP PMID:28387921
- MCL1: marker, IEP PMID:28274596; IEP PMID:25672320; IEP PMID:25482013
- TRPC1: marker, IEP PMID:28035468
- SETD2: marker, IEP PMID:29522714
- KCNA5: marker, IEP PMID:16258262
- HLA-DQA1: implicated, IAGP PMID:15622476
- FGFR4: marker, IEP PMID:21567388 | implicated, IMP PMID:26432329; IAGP PMID:20844967; IMP PMID:32973082
- SYT13: marker, IEP PMID:29741294
- ARID1A: marker, IEP PMID:30747208; IEP PMID:32387347; IEP PMID:29317648; 2 more | implicated, IAGP PMID:32377988; IMP PMID:27323812
- FOXM1: marker, IEP PMID:25482013
- DDR2: implicated, IDA PMID:26934957; IMP PMID:26934957; IDA PMID:27010547 | marker, IEP PMID:27010547
- MIR31: marker, IEP PMID:19598010; IEP PMID:27904131
- CDA: marker, IEP PMID:8076377
- CYP1A1 (cytochrome P450 family 1 subfamily A member 1): implicated, IAGP PMID:16270381
- CAPN9: implicated, IAGP PMID:10835488
- FBXO11: marker, IEP PMID:29278851; IEP PMID:31829474
- BAMBI: marker, IEP PMID:24752577
- RNF43: marker, IEP PMID:27514024
- RGN: marker, IEP PMID:28035468
- GLDC: marker, IEP PMID:26722042
- BARHL2: marker, IEP PMID:27441821
- DAXX: marker, IEP PMID:32203224; IEP PMID:32641734; IEP PMID:28812328
- IGFBP3: marker, IEP PMID:16052530
- EFNB2: marker, IEP PMID:12136247
- TNFRSF11A (TNF receptor superfamily member 11a): marker, IEP PMID:28035468
- SULT1A1: implicated, IAGP PMID:16137826
- GPX1: implicated, IAGP PMID:19035188
- STIM1: marker, IEP PMID:27035326
- CYP2E1: implicated, IAGP PMID:22957075
- XPO1: marker, IEP PMID:27714846; IEP PMID:31569391
- IL32: implicated, IAGP PMID:26358252 | marker, IEP PMID:22890997
- TES: implicated, IGI PMID:30728082 | marker, IEP PMID:20626849
- JAK2: marker, IEP PMID:29408335; IEP PMID:24718681; IEP PMID:32106377 | implicated, IAGP PMID:23717640
- EZH2: implicated, IMP PMID:25595591; IAGP PMID:22228224 | marker, IEP PMID:16734726
- MIR221: marker, IEP PMID:30880765
- SHH: marker, IEP PMID:22456124
- POT1: marker, IEP PMID:18425352
- TLR4: implicated, IAGP PMID:22468087
- MAP3K8: implicated, IMP PMID:23828905
- ERCC6: implicated, IAGP PMID:27340861
- ARPC1B: marker, IEP PMID:15279900
- TERT: marker, IEP PMID:16696344
- SOD2: implicated, IDA PMID:12469139
- TLR2 (toll like receptor 2): implicated, IAGP PMID:22468087
- EEF2: marker, IEP PMID:24589652 | implicated, IMP PMID:19360331
- HTRA2: marker, IEP PMID:12887511
- CHRNA3: implicated, IDA PMID:21831520
- CBX7: marker, IEP PMID:20723236
- AKR1B1: marker, IEP PMID:23808167
- EEF1E1: marker, IEP PMID:21789020
- TMEM260: implicated, IAGP PMID:27602096
- MIR21: marker, IEP PMID:22638884
- IL6ST: implicated via orthology, IEA based on Il6st (Mmu)
- CSF1R: marker, IEP PMID:29767252
- GSE1: implicated, IMP PMID:29367342; IDA PMID:29367342 | marker, IEP PMID:29367342
- TET2: implicated, IMP PMID:31242038 | marker, IEP PMID:31242038; IEP PMID:27027260; IEP PMID:33058920
- ERCC2 (ERCC excision repair 2, TFIIH core complex helicase subunit): implicated, IAGP PMID:26499900; IAGP PMID:27340861
- MIR30A: marker, IEP PMID:32116236
- BRCA1: implicated, IAGP PMID:25266802 | marker, IEP PMID:23633032
- PARP1: marker, IEP PMID:29408335; IEP PMID:32106377
- STAT3: marker, IEP PMID:29408335; IEP PMID:31396300
- HTRA1: marker, IEP PMID:25761858; IEP PMID:21447133
- BCOR (BCL6 corepressor): implicated, IAGP PMID:33145269
- ERCC1: implicated, IAGP PMID:26499900; IAGP PMID:24318989; IAGP PMID:27173253; 1 more | marker, IEP PMID:23338051
- RUNX3: marker, IEP PMID:15386419
- HDAC2 (histone deacetylase 2): implicated, IMP PMID:23175521 | marker, IEP PMID:15865607
- JAK1: implicated, IAGP PMID:29121062; IAGP PMID:27049718
- POFUT4: implicated, IMP PMID:37483811 | marker, IEP PMID:37483811
- BGN (biglycan): marker, IEP PMID:33470887
- ZFP91: implicated, IMP PMID:31046116
- ABL1: marker, IEP PMID:31396300
- MAP3K1: implicated, IAGP PMID:23042672; IAGP PMID:31686841
- ADM (adrenomedullin): marker, IEP PMID:16052530
- NCOA2: marker, IEP PMID:32489143
- XRCC1: implicated, IAGP PMID:26770441; IAGP PMID:17593927; IAGP PMID:20331623; 5 more
- TTR: marker, IEP PMID:29804846
- MIR125A: marker, IEP PMID:22322911
- ATP4A: marker, IEP PMID:33470887
- PTEN: marker, IEP PMID:27572739
- TEP1: implicated, IAGP PMID:27305982
- IL10: marker, IEP PMID:30610790 | implicated, IAGP PMID:28002581
- HLF: marker, IEP PMID:28035468
- CASP9: marker, IEP PMID:29408335; IEP PMID:32106377
- IL7R (interleukin 7 receptor): implicated, IAGP PMID:18687755
- GPX3: implicated, IAGP PMID:30114685; IAGP PMID:20576521; IDA PMID:30924352
- NUF2: marker, IEP PMID:19878654; IEP PMID:19081476
- PPP1R14A: marker, IEP PMID:28035468
- KDM5C: marker, IEP PMID:26858085
- SLC7A5: marker, IEP PMID:23809372; IEP PMID:29367342
- CD8A: marker, IEP PMID:29915957; IEP PMID:30106451
- NDC80: marker, IEP PMID:19878654
- MIR148B (microRNA 148b): marker, IEP PMID:29587866
- EFNB1: marker, IEP PMID:12136247
- ANXA1: marker via orthology, IEA based on Anxa1 (Rno)
- IDH2: marker, IEP PMID:25098926
- TP73: marker, IEP PMID:16190407
- COL6A3: marker, IEP PMID:33470887; IEP PMID:37483811
- CD274: marker, IEP PMID:32380498; IEP PMID:32089413
- CASP3: implicated, IDA PMID:26432329 | marker, IEP PMID:29408335; IEP PMID:32106377
- MIR27B: marker, IEP PMID:26623719 | implicated, IGI PMID:26623719; IMP PMID:26623719
- PIK3CA: implicated, IAGP; IAGP PMID:30952761 | marker, IEP PMID:30747208; IEP PMID:26980034
- TERF1: marker, IEP PMID:20127252
- DNMT3A: implicated, IAGP PMID:20128888
- BCL2: marker, IEP PMID:29408335
- CUX1: marker, IEP PMID:23255599
- MIR196A1: marker, IEP PMID:25374225
- GSTM1: implicated, IAGP PMID:1427788; IAGP PMID:11957090; IAGP PMID:16273625; 3 more
- GDA: marker, IEP PMID:8076377
- MIR155: marker, IEP PMID:30008945; IEP PMID:29250766; IEP PMID:31103022
- DOCK6: marker, IEP PMID:29587866; IEP PMID:32753649
- SRSF1: marker, IEP PMID:20938052
- EMX2: implicated, IMP PMID:23029345
- BCL2L1 (BCL2 like 1): marker, IEP PMID:26432329
- ACVR1B: implicated, IDA PMID:32066878 | marker, IEP PMID:32066878
- MIR335: marker, IEP PMID:21822301
- CES1: marker, IEP PMID:28035468
- KMT2D: marker, IEP PMID:30177394
- NFKB1: marker, IEP PMID:31396300
- CYS1 (cystin 1): marker, IEP PMID:28035468
- MIR193B: marker, IEP PMID:27071318; IEP PMID:25374225
- KIF18A: marker, IEP PMID:27215532
- PTPN11: implicated, IAGP PMID:27614952
- RUNX1: marker, IEP PMID:15386419
- KMT2C: implicated, IAGP PMID:24965397; IAGP PMID:23991983
- LZTR1: marker, IEP PMID:29069277
- MMP9: marker, IEP PMID:26432329
- RAC1: marker, IEP PMID:23298303
- ACE: implicated, IAGP PMID:17035401
- ADGRB1: marker, IEP PMID:11172604
- BST2: marker, IEP PMID:26832883
- KDR: implicated, IAGP PMID:30380970
- IL5: implicated, IAGP PMID:18687755
- IL1B (interleukin 1 beta): marker, IEP PMID:31396300 | implicated, IAGP; IAGP PMID:21653279
- MT-CO2 (mitochondrially encoded cytochrome c oxidase II): marker, IEP PMID:31396300
- MIR152: marker, IEP PMID:20422307; IEP PMID:28427226 | implicated, IAGP PMID:25261463
- CXCR4: marker, IEP PMID:19148483; IEP PMID:25368239; IEP PMID:21633638 | implicated, IMP PMID:27007162; IMP PMID:28544312
- BAX: marker, IEP PMID:29408335
- SPOP: marker, IEP PMID:25204354
- DAB2IP: marker, IEP PMID:31713929 | implicated, IAGP PMID:23246699
- PDCD1: marker, IEP PMID:27465786; IEP PMID:32380498
- TFF1: implicated via orthology, IEA based on Tff1 (Mmu)
- MAP4K4: marker, IEP PMID:26549737
- MIR375: marker, IEP PMID:24718681
- HNF1A-AS1: marker, IEP PMID:26472090
- KDM4B: implicated, IMP PMID:24077348; IMP PMID:22133676 | marker, IEP PMID:22133676
- MIR222: marker, IEP PMID:30880765; IEP PMID:27994199
- UBR5: marker, IEP PMID:32934672
- LRRN1: marker, IEP PMID:28035468
- MIR146A: marker, IEP PMID:25081668
- TBX3: marker, IEP PMID:27553355
- MIR223: marker, IEP PMID:29317648
- MIR206: implicated, IDA PMID:23348698 | marker, IEP PMID:25960238
- LRP1B: implicated, IDA PMID:20095042
- ATP4B: implicated, IDA PMID:23317218
- PCNA: marker, IEP PMID:26432329
- CD1D: marker, IEP PMID:26119195
- PTCH1: marker, IEP PMID:23440386; IEP PMID:22456124; IEP PMID:23371028 | implicated, IDA PMID:19673023
- NBEA: marker, IEP PMID:28035468
- SGCE: marker, IEP PMID:28035468
- TXNIP: marker via orthology, IEA based on Txnip (Rno)
- SRC: marker, IEP PMID:29408335
- RICTOR: marker, IEP PMID:32588907; IEP PMID:26159923
- FOSL1: implicated, IAGP PMID:28169308
- CDK12: marker, IEP PMID:32534699
- FUBP1: marker, IEP PMID:28667493; IEP PMID:24192769
- SMO: marker, IEP PMID:28350784; IEP PMID:16339184
- ASPM: marker, IEP PMID:26178168
- ENAH: implicated, IGI PMID:30728082
- EXOSC3: marker, IEP PMID:29069277
- ADA: marker, IEP PMID:4010093; IEP PMID:8076377
- CCN3: marker, IEP PMID:28035468
- CTNNB1: marker, IEP PMID:29069277
- CCL5 (C-C motif chemokine ligand 5): marker, IEP PMID:29069277
- FOXA1 (forkhead box A1): implicated, IDA PMID:29129808; IGI PMID:31046116 | marker, IEP PMID:29129808
- GSTT1: implicated, IAGP PMID:11819818; IAGP PMID:22139978; IAGP PMID:16886896
- AGAP2-AS1: marker, IEP PMID:28209205
- MIR494: marker, IEP PMID:33247701
- KDM6A: implicated, IAGP PMID:32867456
- ADAR: marker, IEP PMID:30563560
- EPHB1: marker, IEP PMID:12136247
- ATM: marker, IEP PMID:17928013
- ERCC5: implicated, IAGP PMID:27340861
- CCND2: marker, IEP PMID:10666388; IEP PMID:11552926; IEP PMID:25960238
- MKI67 (marker of proliferation Ki-67): marker, IEP PMID:29408335
- IL6R: implicated, IAGP PMID:28442395
- IL6: marker, IEP PMID:31396300; IEP PMID:30610790 | implicated, IAGP PMID:27049718; IAGP PMID:28442395
- DICER1: marker, IEP PMID:18167183
- FGFR2: implicated, IAGP | marker, IEP PMID:9816310

Associated genes: implicated, IAGP (8):
- APC (APC regulator of Wnt signaling pathway)
- CASP10 (caspase 10)
- ERBB2 (erb-b2 receptor tyrosine kinase 2)
- IL1RN (interleukin 1 receptor antagonist)
- IRF1 (interferon regulatory factor 1)
- KLF6 (KLF transcription factor 6)
- KRAS (KRas proto-oncogene, GTPase)
- MUTYH (mutY DNA glycosylase)

Shown not to apply (5):
- ERCC1 : not implicated, IAGP PMID:24793015
- IL6 : not implicated, IAGP PMID:28442395
- MTHFR (methylenetetrahydrofolate reductase): not implicated, IAGP PMID:24615072; IAGP PMID:23183616
- KDR : not implicated, IAGP PMID:30380970
- GSTM1 : not implicated, IAGP PMID:24375038; IAGP PMID:12406553

Further genes annotated to more specific terms (56):
- CDKN1A (cyclin dependent kinase inhibitor 1A)
- PTPRA (protein tyrosine phosphatase receptor type A)
- ATP6V1C1 (ATPase H+ transporting V1 subunit C1)
- POLE (DNA polymerase epsilon, catalytic subunit)
- PLCE1 (phospholipase C epsilon 1)
- MAPK14 (mitogen-activated protein kinase 14)
- RTEL1 (regulator of telomere elongation helicase 1)
- APOC1 (apolipoprotein C1)
- ERBB3 (erb-b2 receptor tyrosine kinase 3)
- STAT5B (signal transducer and activator of transcription 5B)
- CXCL8 (C-X-C motif chemokine ligand 8)
- MMP1 (matrix metallopeptidase 1)
- STAT1 (signal transducer and activator of transcription 1)
- SLC3A2 (solute carrier family 3 member 2)
- CDH1 (cadherin 1)
- BIRC5 (baculoviral IAP repeat containing 5)
- CBLB (Cbl proto-oncogene B)
- ITGB7 (integrin subunit beta 7)
- KDM5A (lysine demethylase 5A)
- MMP2 (matrix metallopeptidase 2)
- KDM4A (lysine demethylase 4A)
- BCL2L10 (BCL2 like 10)
- TNFAIP3 (TNF alpha induced protein 3)
- MRE11 (MRE11 double strand break repair nuclease)
- GRB7 (growth factor receptor bound protein 7)
- APOC3 (apolipoprotein C3)
- ERBB4 (erb-b2 receptor tyrosine kinase 4)
- SPARC (secreted protein acidic and cysteine rich)
- DNMT3B (DNA methyltransferase 3 beta)
- ITGB1 (integrin subunit beta 1)
- PMEPA1 (prostate transmembrane protein, androgen induced 1)
- ABCA13 (ATP binding cassette subfamily A member 13)
- RNASET2 (ribonuclease T2)
- SPINT1 (serine peptidase inhibitor, Kunitz type 1)
- AZGP1 (alpha-2-glycoprotein 1, zinc-binding)
- ALB (albumin)
- STAT6 (signal transducer and activator of transcription 6)
- ITGB5 (integrin subunit beta 5)
- MDC1 (mediator of DNA damage checkpoint 1)
- CAT (catalase)
- MIR20A (microRNA 20a)
- CD44 (CD44 molecule (IN blood group))
- PTPRZ1 (protein tyrosine phosphatase receptor type Z1)
- HNRNPA0 (heterogeneous nuclear ribonucleoprotein A0)
- LETMD1 (LETM1 domain containing 1)
- STAT5A (signal transducer and activator of transcription 5A)
- ITGB3 (integrin subunit beta 3)
- GLI1 (GLI family zinc finger 1)
- ITGB2 (integrin subunit beta 2)
- ALX4 (ALX homeobox 4)
- PTPN13 (protein tyrosine phosphatase non-receptor type 13)
- KDM4C (lysine demethylase 4C)
- MAP2K4 (mitogen-activated protein kinase kinase 4)
- ITGB6 (integrin subunit beta 6)
- AMIGO2 (adhesion molecule with Ig like domain 2)
- GPX4 (glutathione peroxidase 4)
